protein localization to kinetochore involved in kinetochore assembly
Mus musculus, Gene Ontology annotations

Any protein localization to kinetochore that is involved in kinetochore assembly.

Identifier: GO:1903394
Synonyms: protein localisation to kinetochore involved in kinetochore assembly
Parent terms: is a protein localization to kinetochore; part of kinetochore assembly
Aspect: biological process
Evidence codes: IBA biological aspect of ancestor

Genes annotated directly (1):
- Kntc1 (kinetochore associated 1): involved in, IBA
